Gene list: DED1
Species: Saccharomyces cerevisiae
Database: YeastEnrichr library PPI Hubs BioGRID 2018
Set type: interaction partners of the named gene

Genes (173):
ACC1, AIR1, AIR2, APM2, ARB1, ATG1, ATG27, ATP10, BRE5, CBC2, CDC28, CDC33, CLB2, COP1, COX11, COX20, CRM1, CSE4, CST26, CUE1, CWC21, CYC8, DBP1, DBP7, DED1,
DFG5, DHH1, DOA4, DPB2, DPM1, DSN1, EFG1, ELO1, ELO2, EMP47, ERG2, ERV29, ESBP6, ESC1, ESP1, FET5, FIN1, GAR1, GCN1, GIS2, GLE1, GLE2, GNP1, GSF2, GSP1,
GTR1, HRR25, HTA2, HXT1, ILM1, IMP2, INA1, IRC22, JEM1, KAR2, KEI1, LEA1, LGE1, LSB3, LSM1, LSM4, MCA1, MMS22, MPP6, MPT5, MRP4, MRPL16, MRPS16, MRPS5, MSH1,
MSL5, MTR4, MUD1, MUD2, NAB2, NAM8, NIP1, NMD3, NOB1, NOC3, NOP58, NPL3, NSR1, NUP42, NYV1, OPT1, ORC1, ORM2, PAB1, PAN5, PAT1, PGI1, PIS1, PMP1, POM152,
PRP19, PRT1, PSP2, PTK2, PUF2, PUF3, RIO2, RLP7, RPA135, RPL18A, RPL2A, RPN1, RPN10, RPN11, RSM10, RTC1, RVB1, RVB2, RVS167, SAM50, SAP185, SBH1, SBP1, SEC1, SEC10,
SEC28, SGF29, SLS1, SMB1, SSB2, SSD1, STO1, STT3, SWP1, TCB1, TCB2, THI73, TIF1, TIF2, TIF35, TIF4631, TIF4632, TIF5, TMA108, TMA64, TOK1, TOM1, TOM71, TSC11, TSR1,
UBP15, UBP3, UBX2, VAM6, VAM7, VBA5, VID30, VPS35, VRG4, VRL1, VTC1, VTC3, WHI3, XRN1, YBR287W, YCK1, YEF1, YEH1, YET1, YGR054W, YML6, YRA1, YTA7
